Organism: Homo sapiens
Source: Harmonizome dataset COSMIC Cell Line Gene Mutation Profiles
Set type: cell line
Association: gene-cell line associations by mutation of gene in cell line
Measurement: gene mutation by data aggregation

Genes (232):
OPRK1, MYO3B, SDAD1, CHRNB3, ALMS1, UNC45B, METTL9, KRT72, OTOG, ARID2, FER1L6, MBD1, MBOAT1, SCARB2, FOXD4L1, ZNF585B, ENPP5, DLEC1, GOLPH3L, EPB41L2, TRIM67, LDHAL6B, DMTF1, USP41P, KRTAP10-4,
PCDHAC1, MCM9, ATP13A1, CCDC148, CDC42BPA, RPL35A, ALDH1L1, TRIM43, EEFSEC, A4GALT, TGFBR3, RAB3IL1, SPATS2, ZNF841, SV2C, LARP4, PRKD2, NPNT, NCKAP1L, HCK, OASL, FLT3, BNC2, PLA2G4E, RAB3GAP2,
ZMYM5, GRIN2A, MDC1, RANBP2, TAOK2, DNER, RBFOX1, LRP2, NFX1, FRAS1, FBXO6, TMEM18, FNDC8, FLG2, DST, CRYBG1, ERMP1, FLCN, URB2, MRTFA, MUC5AC, LPAR2, EPPK1, UNC80, ANKRD24,
NOX5, CARMIL1, CRB2, PKHD1, TAPT1, SETDB1, SETX, MAN2A1, NR4A2, FGD5, REEP4, AHI1, CDH17, OBP2A, LILRA5, DNAH8, B3GNT3, SCN3A, THSD7B, ZNF189, CYP11B2, TENT2, PDLIM7, CDH26, CTSZ,
ZFHX3, ZNF257, RPS3, RRBP1, VWF, PRAMEF11, MYO1B, FERMT3, ZNF480, DOCK6, ZNF165, SACS, HUWE1, POLR3D, USP16, OLFML2A, RELB, OFCC1, AHNAK, SMPD1, ZNF646, DUSP29, RPS15, FES, PCDHGA11,
HYDIN, ZBTB18, FBP2, RTP2, WWOX, FN1, THADA, RNASEL, WNK1, FYN, CDT1, GEM, CFAP44, RIMBP3, OR10G4, ITGAV, FANCA, SUN5, MED16, TRIOBP, VWA5B1, ATXN7L2, SPEN, SKA1, MACF1,
KANSL1, HK2, ABCC2, ODAD1, PMFBP1, HTR1B, PTPN18, VAV2, PHKG1, ISG20L2, PRDM12, PCDHB16, SPI1, DNAH2, MAPK7, TTC38, HIVEP1, SH3GL1, PLXNA2, SEMG1, PUS7, ESYT3, ZNF592, RPUSD2, CCDC47,
SSC4D, GRIA1, ARHGAP21, FUNDC2, HLA-C, PER2, MUC5B, LRP1B, PLCG2, CPA4, CEP152, ITIH5, EIF3C, CACNA1D, MYO1G, COL5A1, DNAH5, RNF180, RPF2, ZNF80, HNRNPCL1, CHRND, SEC14L2, NEURL2, MRPL44,
SPTBN1, CCDC69, ADGRV1, SYNM, KANK1, TSSK3, GPR31, ALDH1A2, TACR3, KIAA1671, KMT2A, NCOR2, ARAP2, ANKRD55, ERC2, SLC35G1, CNGB1, ZBTB24, MUC4, DSEL, PRRC2A, TBC1D22B, SESN3, APOBEC3F, RAPSN,
MCM5, NCR3LG1, CUL9, C1QTNF4, CCIN, PLXNC1, VWDE

Gene list: OCI-AML2
Human acute myeloid leukemia cell line; established from the peripheral blood of a 65-year-old man with acute myeloid leukemia. (BRENDA Tissue and Enzyme Source Ontology, BTO_0004619)
